Organism: Rattus norvegicus
Source: Gene Ontology annotations
Aspect: biological process
Evidence codes: IBA biological aspect of ancestor; ISO sequence orthology

Genes annotated directly (1):
- Polr2m (RNA polymerase II subunit M): involved in, IBA; ISO

Genes annotated directly: involved in, ISO (23):
- LOC134483117 (DNA-directed RNA polymerase II subunit GRINL1A-like)
- LOC134483124 (DNA-directed RNA polymerase II subunit GRINL1A-like)
- LOC134483125 (DNA-directed RNA polymerase II subunit GRINL1A-like)
- LOC134483147 (DNA-directed RNA polymerase II subunit GRINL1A-like)
- LOC134483148 (DNA-directed RNA polymerase II subunit GRINL1A-like)
- LOC134483149 (DNA-directed RNA polymerase II subunit GRINL1A-like)
- LOC134483161 (DNA-directed RNA polymerase II subunit GRINL1A-like)
- LOC134483171 (DNA-directed RNA polymerase II subunit GRINL1A-like)
- LOC134483182 (DNA-directed RNA polymerase II subunit GRINL1A-like)
- LOC134483184 (DNA-directed RNA polymerase II subunit GRINL1A-like)
- LOC134483213 (DNA-directed RNA polymerase II subunit GRINL1A-like)
- LOC134483217 (DNA-directed RNA polymerase II subunit GRINL1A-like)
- LOC134483230 (DNA-directed RNA polymerase II subunit GRINL1A-like)
- LOC134483254 (DNA-directed RNA polymerase II subunit GRINL1A-like)
- LOC134483256 (DNA-directed RNA polymerase II subunit GRINL1A-like)
- LOC134483257 (DNA-directed RNA polymerase II subunit GRINL1A-like)
- LOC134483481 (DNA-directed RNA polymerase II subunit GRINL1A-like)
- LOC134483489 (DNA-directed RNA polymerase II subunit GRINL1A-like)
- LOC134483490 (DNA-directed RNA polymerase II subunit GRINL1A-like)
- LOC134483577 (DNA-directed RNA polymerase II subunit GRINL1A-like)
- LOC134483586 (DNA-directed RNA polymerase II subunit GRINL1A-like)
- LOC134483598 (DNA-directed RNA polymerase II subunit GRINL1A-like)
- LOC134483601 (DNA-directed RNA polymerase II subunit GRINL1A-like)

GO term: maintenance of ER location
Any process in which the endoplasmic reticulum is maintained in a specific location within a cell and prevented from moving elsewhere.
Identifier: GO:0051685
Synonyms: maintenance of endoplasmic reticulum localization
Parent terms: is a endoplasmic reticulum localization; is a maintenance of organelle location
